# Hyposegmentation of neutrophil nuclei

Organism: Homo sapiens
Source: Human Phenotype Ontology gene annotations

Hyposegmented (hypolobulated) or bilobed neutrophil nuclei.

Genes with this phenotype in their diseases (6):
- CEBPE (CCAAT enhancer binding protein epsilon): specific granule deficiency 1 (OMIM:245480, 1/1); immunodeficiency 108 (OMIM:260570, 3/3)
- LBR (lamin B receptor): Pelger-Huet anomaly (OMIM:169400); regressive spondylometaphyseal dysplasia (OMIM:618019, 2/2)
- NBAS (NBAS subunit of NRZ tethering complex): short stature-optic atrophy-Pelger-Huët anomaly syndrome (OMIM:614800, 22/22)
- SF3B1 (splicing factor 3b subunit 1): Acquired idiopathic sideroblastic anemia (ORPHA:75564, occasional)
- TET2 (tet methylcytosine dioxygenase 2): Acquired idiopathic sideroblastic anemia (ORPHA:75564, occasional)
- TMEM147 (transmembrane protein 147): neurodevelopmental disorder with facial dysmorphism, absent language, and pseudo-pelger-huet anomaly (OMIM:620075)

Identifier: HP:0011447
Synonyms: Hyposegmentation of neutrophil nuclei in peripheral blood
Parent terms: is a Abnormal neutrophil morphology
